Set: Middle East respiratory syndrome-related coronavirus nsp16 protein (gene: orf1ab)
Species: Homo sapiens
Database: Enrichr library Virus-Host PPI P-HIPSTer 2020
Set type: human proteins that interact, or are predicted to interact, with a virus or viral protein
Resource: http://phipster.org/

Genes (16):
- YWHAB (tyrosine 3-monooxygenase/tryptophan 5-monooxygenase activation protein beta)
- RBL2 (RB transcriptional corepressor like 2)
- PFAS (phosphoribosylformylglycinamidine synthase)
- ISG15 (ISG15 ubiquitin like modifier)
- RBL1 (RB transcriptional corepressor like 1)
- YWHAZ (tyrosine 3-monooxygenase/tryptophan 5-monooxygenase activation protein zeta)
- CSNK2A1 (casein kinase 2 alpha 1)
- UBB (ubiquitin B)
- ELAVL1 (ELAV like RNA binding protein 1)
- STAT1 (signal transducer and activator of transcription 1)
- YWHAQ (tyrosine 3-monooxygenase/tryptophan 5-monooxygenase activation protein theta)
- GRB2 (growth factor receptor bound protein 2)
- UBA52 (ubiquitin A-52 residue ribosomal protein fusion product 1)
- RB1 (RB transcriptional corepressor 1)
- YWHAG (tyrosine 3-monooxygenase/tryptophan 5-monooxygenase activation protein gamma)
- BRCA1 (BRCA1 DNA repair associated)
